TFAP2A (transcription factor AP-2 alpha)
Homo sapiens, ChEA3 tissue library, innate immunity

Content: genes co-expressed with the factor in samples of this tissue

Co-expressed genes (300):
CNTNAP4, MTA1, SOX12, SETD5, NR2F2, CHD7, GPT2, ZBTB12, ZC3H13, PHF21A, SMARCA4, STXBP1, SYN1, SMARCC2, STX1B, NUDT3, KCTD15, TRIOBP, PRRC2B, ZNF445, TERF2IP, ATP9A, NXPH4, NUMBL, PHF14,
ZNF229, ANKRD13B, EBF3, NLGN3, ENC1, ZNF292, SCD5, ADGRL3, SEC63, BCR, NREP, PCGF2, ARK2C, IPO9, PLPPR3, DLG4, ABI2, RUNX1T1, EBF2, RGMB, MTSS2, SOX11, PPFIA2, BEX1, ASIC1,
DACH1, TIAL1, ROBO2, ADGRA3, ELAVL2, DCX, C11orf87, KLF7, NEUROD6, ATRX, PTBP2, RSF1, SLC6A17, ARHGEF9, RBFOX2, ZFYVE9, NRXN1, ATCAY, ZIC1, CASC3, KAT6B, RBFOX1, ARHGAP35, MAP6, KIF21A,
CD24, BOD1L1, ZKSCAN1, CHL1, FAM168A, NCAN, TNPO2, PFN2, BNIP3, DBN1, RAB3C, PAK3, KIAA0408, GRIA2, ATAT1, PPFIA4, NOVA1, TMEM35A, SOCS7, NSG2, SIX2, POU4F1, GPM6B, DNER, CACNA2D1,
ZDHHC11B, CTNND2, POU3F2, FNBP1L, RAB3A, SOBP, PRR36, TUBB2B, SNAP91, NMNAT2, DPYSL3, TFAP2B, MAP2, PODXL2, GRIA4, NHLH2, TTC3, EN1, SLC17A6, SEMA6A, IRX2, RCOR2, NDRG4, REEP1, ST8SIA2,
CASTOR3P, DIRAS1, HMGN1, NEO1, GNG2, CLSTN2, NUDT11, DOK6, MYT1L, RP11-382A20.3, TMEM178B, NFIA, DLG2, STMN2, SCN3B, NAPB, TUB, RCN2, FEZ1, NOL4, CNTN1, ARFGEF3, KIAA1549, NF1, NFIB,
ELAVL4, HTATSF1, FGF11, SERTAD4, MORN4, ADGRB3, KDM5B, ZNF536, MAPK10, STOX2, TMTC2, POU3F4, KCNQ2, MSL1, PKIA, TMEFF1, CTNNA2, SOX4, VANGL2, FSTL5, GRIA3, THSD7A, CRMP1, ZIC3, MAGI1,
SYNGAP1, PIP4K2B, MLLT11, MCF2L, FAM171A1, SOX1, AUTS2, ADCYAP1, CSRNP3, NEUROG2, PCDHGB4, CXADR, PTPRD, ZIC2, NAP1L3, KIF26B, KIF5C, LSM14A, KIF5A, NPAS3, KIAA1549L, PAK5, GABRB3, POU3F3, RERE,
ASXL3, DDAH1, RP3-403A15.5, FOXK1, CACNA1C, NHLH1, SCHIP1, DPP10, FIBIN, NTM, ADCY1, PGAP4, CHD5, CACHD1, RFX4, KLHDC8A, SLC35F1, MTURN, NRG3, ARHGAP33, PPP2R2B, APLP1, SYT11, SYT13, PHF21B,
KIF3C, ROBO1, KLHL23, CIZ1, CDK5R1, GRIN2B, DCLK2, MLC1, GRIA1, LMTK3, SEPTIN3, USP22, GPC2, MAGEF1, PCP4L1, SLC16A14, ANK2, CADPS, LRRC7, KIF3A, UNC13A, FHOD3, EFNB3, DLG3, CDH2,
PNMA2, TAGLN3, CASK, ST6GAL2, ZNF512, TCAF1, APBA2, NONO, NYAP1, PSD2, WNT7A, GOLGA2P10, SYT4, KLC1, PHYHIPL, WASF1, GNAO1, WNT3, TSPAN5, DIRAS3, AGAP1, INA, CPLX2, FLRT3, TRIM2,
CTIF, COXFA4L2, SNCAIP, PEG3, WNK3, GPM6A, NADK2, DZIP1, CNTN2, MAP9, SLC25A36, SBK1, LMX1B, SOX9, ENO2, UNC5D, CLVS2, GDPD2, BSN, SCN3A, IRS1, SV2A, MEX3A, TUBB4A, ZIC4
